GO term: GTPase regulator activity
Species: Sus scrofa
Database: Gene Ontology annotations
Description: Binds to and modulates the activity of a GTPase.
Identifier: GO:0030695
Parent terms: is a nucleoside-triphosphatase regulator activity
Child terms with annotated genes: guanyl-nucleotide exchange factor activity (199); guanyl-nucleotide exchange factor adaptor activity (1); GDP-dissociation inhibitor activity (16); GTPase inhibitor activity (4); GTPase activator activity (212)
Aspect: molecular function
Further genes annotated only to more specific terms: 391
Evidence codes: IEA electronic annotation

Genes annotated directly: enables, IEA (15):
RGS14 ARHGDIG GPSM3 RGS12 GOPC PCP2 RAP1GAP GPSM2 RALGDS KRIT1 RCC1 GPSM1 CHN2 HMGCR SYDE1
